Organism: Rattus norvegicus
Source: miEAA, miRTarBase mature

microRNAs (2):
rno-miR-29a-3p, rno-miR-9a-5p

microRNA set: Pmp22
